Set: slc4a11
Organism: Homo sapiens
Source: Harmonizome dataset GeneRIF Biological Term Annotations
Set type: biological term
Association: gene-biological term associations from literature-supported statements describing functions of genes
Measurement: association by literature curation
solute carrier family 4, sodium borate transporter, member 11. This gene encodes a voltage-regulated, electrogenic sodium-coupled borate cotransporter that is essential for borate homeostasis, cell growth and cell proliferation. Mutations in this gene have been associated with a number of endothelial corneal dystrophies including recessive corneal endothelial dystrophy 2, corneal dystrophy and perceptive deafness, and Fuchs endothelial corneal dystrophy. Multiple transcript variants encoding different isoforms have been described. [provided by RefSeq, Mar 2010] (NCBI Entrez Gene Database, 83959)

Genes (4):
- COL8A2 (collagen type VIII alpha 2 chain)
- IL1RN (interleukin 1 receptor antagonist)
- SLC4A11 (solute carrier family 4 member 11)
- ZEB1 (zinc finger E-box binding homeobox 1)
